Organism: Homo sapiens
Source: TransmiR v3, ChIP-seq

Level 1: binding at a predicted promoter (5):
hsa-mir-12136, hsa-mir-3193, hsa-mir-5087, hsa-mir-5188, hsa-mir-6077

Level 2: binding at a promoter supported by high-throughput data (3):
- hsa-mir-4512
- hsa-mir-612
- hsa-mir-937

Transcription factor: FOSB (FosB proto-oncogene, AP-1 transcription factor subunit)
